Organism: Mus musculus
Source: CellMarker 2.0
Tissue: Epithelium
Condition: normal

Marker genes (2):
- Slc12a1 (solute carrier family 12, member 1): review (PMID 31253652)
- Umod (uromodulin): review (PMID 31253652)

Cell type: Medullary thick ascending limb limb cell (MTAL limb cell), Epithelium
Papers: Renal-Tubule Epithelial Cell Nomenclature for Single-Cell RNA-Sequencing Studies. Journal of the American Society of Nephrology : JASN 2019 (PMID 31253652)
